Structure: somite 21
Species: Danio rerio
Database: Alliance of Genome Resources curated wild-type expression
Description: Undifferentiated mesodermal component of early tail 21 segment or metamere, derived from paraxial mesoderm; forms the myotome, sclerotome and perhaps dermatome.
Identifier: ZFA:0000854
Parent terms: is a somite
Child terms with annotated genes: muscle pioneer somite 21 (1)
Aspect: zebrafish anatomy

Genes expressed here (1):
- myhz1.1 (myosin, heavy polypeptide 1.1, skeletal muscle): (Larval:Protruding-mouth, RNA in situ) PMID:24523292; (Hatching:Pec-fin, RNA in situ) PMID:24523292

Further genes annotated to more specific terms (1):
plce1
